FAM167A (Homo sapiens): relations recorded in MSigDB transcription factor motif sets

FAM167A has its expression controlled by ATF2; ATF4; CREB1; MIF; RFX1.